# ZNF626 (zinc finger protein 626)

Organism: Homo sapiens
Source: ChEA3 tissue library, retina
Content: genes co-expressed with the factor in samples of this tissue

Co-expressed genes (300):
ZNF649, ZNF542P, ZNF570, ZNF43, ZNF529, GALC, ZNF546, ZNF439, ZFP14, ZNF568, ZNF614, ZNF264, SCAI, CTD-2554C21.2, ZNF429, ZNF583, ZNF226, ZNF382, ZNF493, ZNF677, ZNF790, SLC35A5, ZNF793, ZNF334, ZNF826P,
ASRGL1, ZNF253, ZNF737, ZNF431, ZNF548, ZNF486, TSPYL3, ZNF555, ZNF780A, HEMK2, ACSS1, USP33, ZNF100, ZNF766, PPM1K, ZNF840P, PIK3C3, PNPLA4, ZNF506, NLRP2, STXBP4, LINS1, HIF3A, ZNF814, ZNF708,
ZNF578, C22orf39, L3MBTL4, BCLAF3, ZNF254, ZNF549, ZNF566, IFT172, HACD3, C17orf75, ZNF8, LARGE1, ZNF283, ZNF136, ZNF426, ZNF527, ZNF585A, ZNF285, ZNF785, USP46, ALG9, ZNF181, TPTEP1, ZNF430, PIGP,
TSPAN31, ZDHHC15, ZNF844, KRABD5, ZNF383, SOX6, TBCK, ARL10, ZNF329, ZNF599, WBP2NL, FTO, ZNF726, EFCAB6, PXYLP1, CHRNA7, ZNF554, ZFP3, ZNF225, PXMP4, LRIG2, ZNF350, COG2, WDR89, DET1,
SPEF2, DNAL1, ZNF132, ACOT11, KATNAL2, ZNF419, ZNF234, TMEM220, CHURC1, TMEM170A, ZNF663P, ZNF70, ZNF224, LYRM7, TCEANC, ZNF652, USP32P1, ZNF630, ZNF418, ATE1, ZNF585B, ZNF155, AMN1, PRKX, ZNF280D,
ZNF667, ZNF606, FRMD4B, ZNF616, CDKL5, GPR137C, SETMAR, ZNF562, TDRD9, ZNF567, TMEM116, FBXL20, ZNF268, RGMA, ZNF347, ZNF44, ADA2, SBSPON, DMAC2L, FAM227A, ZNF333, RP11-313J2.1, RP11-568K15.1, ZNF610, RPS6KA5,
ARHGAP28, ZNF441, WNK3, ZNF433, DYNC2LI1, ATP13A4, ZNF788P, NEXMIF, CEP43, TMEM91, ZNF813, ZNF829, RPL23AP7, ZNF470, FAM78B, GTF2IRD2, TM2D3, ZNF85, LINC02210, THUMPD1, ZSCAN30, CTD-2245F17.3, EFHC2, IQCK, RP11-255H23.2,
ARPIN, ZNF286B, TEX9, ZFP30, MROH8, NUDT9, DDX4, WDR31, CCDC144BP, ACYP2, GTF2H5, ZNF709, ZNF675, ZNF471, KPNA5, ZNF135, CUBN, ZNF28, ZNF480, GSTM2, UNC80, ZNF19, PPARA, TMEM192, EFHC1,
STK33, LRRC57, VCF2, LRRC63, SLC71A3P, LSAMP, RP11-111M22.2, TRIM69, MPV17L, AK9, DNAAF4, EPHX2, ARIH1, NWD1, ZNF571, HUNK, RYR3, CLN5, RGPD6, OPHN1, AP4S1, ZNF420, ORC4, EPB41L4A, RNLS,
DRC8, ZNF154, HYDIN, ADAMTSL3, ZIK1, ACADSB, ZNF665, VPS54, ALDH2, ZNF880, ZNF230, TPK1, ZNF559, ZNF519, CSTPP1, CPT2, ZNF765, C12orf76, FGF13, INTU, RPL23AP82, RNASEL, LRRC28, ATP9B, ZNF491,
ZNF776, MAF, FAM221A, DNAH6, TMEM231, PTGR2, PLCL1, ABCA5, GSTO2, ZNF557, TVP23A, TRIM64B, TMEM68, SCD5, DCDC1, LIN52, NFX1, FGGY, TBC1D32, ARSD, FBXL2, ZNF445, TSHZ2, EIF4ENIF1, DPY19L3,
RIC3, CCDC90B, ZNF791, ZNF773, GPALPP1, ODF2L, USP6, TFIP11, PEX11A, TCTN1, PLCXD3, ZNF717, CDKL3, ZNF415, NAV3, MSI2, ZNF93, ZNF763, THAP6, SLC1A6, NAIP, SLC38A11, ZNF160, KIF6, GRIN2B
